Organism: Bradyrhizobium diazoefficiens USDA 110
Source: iModulonDB, dataset modulome
Method: independent component analysis of an RNA expression compendium
Expression variance explained: 0.19%

Member genes:
- blr6531
- blr3761
- bll7074
- bsr7390
- bll0413
- blr3479
- blr1812
- blr4796
- blr8037
- bll6390
- bll2319
- blr1658
- blr0947
- bll3178
- blr0122
- blr4066

iModulon: Unchar-17 iModulon
Regulator: Unchar
Function: Unknown
Category: Uncharacterized
